Organism: Mus musculus
Source: miEAA, GO Annotations indirect mature

microRNAs (19):
mmu-miR-105, mmu-miR-129-5p, mmu-miR-1894-5p, mmu-miR-1896, mmu-miR-1938, mmu-miR-207, mmu-miR-291a-3p, mmu-miR-294-3p, mmu-miR-295-3p, mmu-miR-29a-3p, mmu-miR-302a-3p, mmu-miR-302b-3p, mmu-miR-302d-3p, mmu-miR-3110-5p, mmu-miR-343, mmu-miR-467b-5p, mmu-miR-5125, mmu-miR-546, mmu-miR-712-5p

microRNA set: very-low-density lipoprotein particle remodeling (GO:0034372)
